spondylometaphyseal dysplasia corner fracture type
Xenopus tropicalis, Alliance of Genome Resources disease annotations

A spondylometaphyseal dysplasia characterized by flake-like, triangular, or curvilinear ossification centers at the edges of irregular metaphyses that simulate fractures that has material basis in heterozygous mutation in FN1 on chromosome 2q35.

Identifier: DOID:0112297
Synonyms: SMDCF; spondylometaphyseal dysplasia, Sutcliffe type
Parent terms: is a autosomal dominant disease; is a spondylometaphyseal dysplasia; is a Tibial Fractures; is a Growth Disorders
Evidence codes: IEA electronic annotation

Associated genes (1):
- fn1 (fibronectin 1): implicated via orthology, IEA based on FN1 (Hsa)
